Set: TG(18:1(9Z)/22:4(7Z,10Z,13Z,16Z)/22:5(7Z,10Z,13Z,16Z,19Z))
Species: Homo sapiens
Database: Harmonizome dataset HMDB Metabolites of Enzymes
Link: http://www.hmdb.ca/metabolites/HMDB50138
Set type: metabolite
Association: protein-metabolite associations by manual literature curation
Measurement: association by literature curation

Genes (34):
- PNPLA3 (patatin like domain 3, 1-acylglycerol-3-phosphate O-acyltransferase)
- LIPA (lipase A, lysosomal acid type)
- LIPC (lipase C, hepatic type)
- DGAT2 (diacylglycerol O-acyltransferase 2)
- CEL (carboxyl ester lipase)
- PLB1 (phospholipase B1)
- MOGAT2 (monoacylglycerol O-acyltransferase 2)
- PNLIPRP1 (pancreatic lipase related protein 1)
- APOA5 (apolipoprotein A5)
- CPT1A (carnitine palmitoyltransferase 1A)
- APOE (apolipoprotein E)
- MGLL (monoglyceride lipase)
- APOC3 (apolipoprotein C3)
- P4HB (prolyl 4-hydroxylase subunit beta)
- CPT1B (carnitine palmitoyltransferase 1B)
- PNLIP (pancreatic lipase)
- APOB (apolipoprotein B)
- PNPLA4 (patatin like domain 4, phospholipase and triacylglycerol lipase)
- CES1 (carboxylesterase 1)
- DGAT1 (diacylglycerol O-acyltransferase 1)
- SLC27A1 (solute carrier family 27 member 1)
- CPT2 (carnitine palmitoyltransferase 2)
- MTTP (microsomal triglyceride transfer protein)
- LIPE (lipase E, hormone sensitive type)
- CD36 (CD36 molecule (CD36 blood group))
- MOGAT3 (monoacylglycerol O-acyltransferase 3)
- APOA1 (apolipoprotein A1)
- LPL (lipoprotein lipase)
- MOGAT1 (monoacylglycerol O-acyltransferase 1)
- APOA4 (apolipoprotein A4)
- LIPF (lipase F, gastric type)
- PNLIPRP2 (pancreatic lipase related protein 2 (gene/pseudogene))
- CETP (cholesteryl ester transfer protein)
- LIPG (lipase G, endothelial type)
